Set: HSF2
Species: Homo sapiens
Database: Enrichr library BioPlex 2017
Set type: proteins that physically interact with the named protein or belong to its complex
Resource: http://bioplex.hms.harvard.edu/

Genes (11):
ACP3, ASAH1, BAG4, GM2A, HSF1, HSPA8, HSPBP1, IMPA2, SDR9C7, WASHC3, WDR5B
